# dolichyl diphosphate biosynthetic process

Organism: Homo sapiens
Source: Gene Ontology annotations
Aspect: biological process
Evidence codes: IDA direct assay

The chemical reactions and pathways resulting in the formation of dolichyl diphosphate, a diphosphorylated dolichol derivative.

Genes annotated directly (2):
- DHDDS (dehydrodolichyl diphosphate synthase subunit): involved in, IDA PMID:32817466
- NUS1 (NUS1 dehydrodolichyl diphosphate synthase subunit): involved in, IDA PMID:28842490; IDA PMID:32817466

Complexes and other annotated entities (1):
- Dehydrodolichyl diphosphate synthase complex: involved in, IDA PMID:32817466

Identifier: GO:0006489
Synonyms: dolichyl diphosphate anabolism; dolichyl diphosphate biosynthesis; dolichyl diphosphate formation; dolichyl diphosphate synthesis
Parent terms: is a phospholipid biosynthetic process; part of dolichol-linked oligosaccharide biosynthetic process
